# increased intestine copper level

Organism: Mus musculus
Source: Mouse Genome Informatics, Mammalian Phenotype annotations of single-gene genotypes

a greater accumulation of copper in intestinal tissue compared with controls

Genes whose perturbation gives this phenotype (1):
- Atp7a (ATPase, copper transporting, alpha polypeptide): Atp7a<Mo-br>/Y PMID:4858102; Atp7a<Mo-brJ>/Y PMID:8640230; Atp7a<Mo-ms>/Y; 4 more

Identifier: MP:0010247
Synonyms: elevated intestine copper level; increased intestinal copper level
Parent terms: is a abnormal intestine copper level; is a increased copper level
